Gene list: Peritoneal adhesion
Species: Homo sapiens
Database: Enrichr library DisGeNET
Set type: genes associated with a disease
Resource: https://www.disgenet.org

Genes (21):
ACTB, C20orf181, CCN2, EGR1, EZH2, FN1, ICAM1, IL13, IL15, IL1A, IL1B, IL1RN, ITGAV, MMP2, PLAT, PLG, TBC1D9, TGFB1, TGFB3, VTN, ZNF300P1
